Organism: Homo sapiens
Source: miEAA, GO Annotations indirect mature

microRNAs (220):
hsa-miR-106a-5p, hsa-miR-106b-5p, hsa-miR-122-5p, hsa-miR-125a-5p, hsa-miR-128-3p, hsa-miR-129-5p, hsa-miR-1292-3p, hsa-miR-1295b-5p, hsa-miR-1303, hsa-miR-1304-3p, hsa-miR-1307-3p, hsa-miR-1323, hsa-miR-1343-5p, hsa-miR-140-5p, hsa-miR-141-5p, hsa-miR-143-5p, hsa-miR-149-5p, hsa-miR-155-5p, hsa-miR-16-5p, hsa-miR-17-5p, hsa-miR-188-3p, hsa-miR-18a-3p, hsa-miR-18b-5p, hsa-miR-1910-3p, hsa-miR-1912-3p,
hsa-miR-193b-3p, hsa-miR-193b-5p, hsa-miR-196a-3p, hsa-miR-197-3p, hsa-miR-205-5p, hsa-miR-20a-5p, hsa-miR-20b-3p, hsa-miR-20b-5p, hsa-miR-2110, hsa-miR-2114-5p, hsa-miR-215-3p, hsa-miR-221-5p, hsa-miR-2276-3p, hsa-miR-2276-5p, hsa-miR-2467-5p, hsa-miR-25-3p, hsa-miR-2682-5p, hsa-miR-26b-5p, hsa-miR-27a-3p, hsa-miR-27b-3p, hsa-miR-302a-3p, hsa-miR-302a-5p, hsa-miR-302b-3p, hsa-miR-302c-3p, hsa-miR-302d-3p,
hsa-miR-302e, hsa-miR-3128, hsa-miR-3130-5p, hsa-miR-3135b, hsa-miR-3150a-3p, hsa-miR-3175, hsa-miR-3178, hsa-miR-3187-3p, hsa-miR-3188, hsa-miR-3194-3p, hsa-miR-32-5p, hsa-miR-33a-3p, hsa-miR-33a-5p, hsa-miR-345-5p, hsa-miR-34b-5p, hsa-miR-3622a-5p, hsa-miR-363-3p, hsa-miR-3650, hsa-miR-3652, hsa-miR-3663-5p, hsa-miR-3664-5p, hsa-miR-367-3p, hsa-miR-3672, hsa-miR-3674, hsa-miR-3689d,
hsa-miR-371a-5p, hsa-miR-371b-5p, hsa-miR-372-3p, hsa-miR-372-5p, hsa-miR-373-3p, hsa-miR-373-5p, hsa-miR-378a-5p, hsa-miR-3929, hsa-miR-3975, hsa-miR-423-3p, hsa-miR-4252, hsa-miR-4260, hsa-miR-4269, hsa-miR-4284, hsa-miR-4287, hsa-miR-4294, hsa-miR-4297, hsa-miR-431-5p, hsa-miR-4316, hsa-miR-4423-3p, hsa-miR-4423-5p, hsa-miR-4430, hsa-miR-4435, hsa-miR-4438, hsa-miR-4478,
hsa-miR-4482-5p, hsa-miR-4485-5p, hsa-miR-449c-5p, hsa-miR-450a-2-3p, hsa-miR-4514, hsa-miR-452-3p, hsa-miR-4524a-3p, hsa-miR-4635, hsa-miR-4636, hsa-miR-4638-5p, hsa-miR-4639-3p, hsa-miR-4645-5p, hsa-miR-4673, hsa-miR-4685-3p, hsa-miR-4692, hsa-miR-4695-3p, hsa-miR-4701-5p, hsa-miR-4716-5p, hsa-miR-4722-3p, hsa-miR-4731-5p, hsa-miR-4732-5p, hsa-miR-4735-5p, hsa-miR-4736, hsa-miR-4755-3p, hsa-miR-4763-5p,
hsa-miR-4775, hsa-miR-4781-3p, hsa-miR-4793-3p, hsa-miR-483-5p, hsa-miR-485-5p, hsa-miR-487a-5p, hsa-miR-487b-5p, hsa-miR-5007-5p, hsa-miR-500a-3p, hsa-miR-504-3p, hsa-miR-512-3p, hsa-miR-513a-5p, hsa-miR-5186, hsa-miR-519d-3p, hsa-miR-520a-3p, hsa-miR-520b-3p, hsa-miR-520c-3p, hsa-miR-520d-3p, hsa-miR-520e-3p, hsa-miR-526b-3p, hsa-miR-532-5p, hsa-miR-541-3p, hsa-miR-548o-3p, hsa-miR-548s, hsa-miR-5572,
hsa-miR-5581-5p, hsa-miR-5588-3p, hsa-miR-5589-5p, hsa-miR-5591-3p, hsa-miR-5690, hsa-miR-5691, hsa-miR-5698, hsa-miR-588, hsa-miR-590-3p, hsa-miR-596, hsa-miR-610, hsa-miR-6131, hsa-miR-616-5p, hsa-miR-619-5p, hsa-miR-645, hsa-miR-6499-3p, hsa-miR-6501-5p, hsa-miR-6504-3p, hsa-miR-6506-5p, hsa-miR-6511a-5p, hsa-miR-6511b-5p, hsa-miR-6512-3p, hsa-miR-653-5p, hsa-miR-654-5p, hsa-miR-6715b-5p,
hsa-miR-6720-3p, hsa-miR-6720-5p, hsa-miR-6727-3p, hsa-miR-6741-3p, hsa-miR-6763-5p, hsa-miR-6769a-5p, hsa-miR-6769b-5p, hsa-miR-6773-3p, hsa-miR-6793-3p, hsa-miR-6794-3p, hsa-miR-6805-3p, hsa-miR-6808-5p, hsa-miR-6810-5p, hsa-miR-6811-5p, hsa-miR-6825-5p, hsa-miR-6832-5p, hsa-miR-6843-3p, hsa-miR-6848-3p, hsa-miR-6849-3p, hsa-miR-6850-3p, hsa-miR-6857-5p, hsa-miR-6864-3p, hsa-miR-6872-3p, hsa-miR-6878-5p, hsa-miR-6879-3p,
hsa-miR-6884-5p, hsa-miR-6890-3p, hsa-miR-6891-3p, hsa-miR-6893-5p, hsa-miR-7151-3p, hsa-miR-7153-3p, hsa-miR-744-3p, hsa-miR-744-5p, hsa-miR-767-5p, hsa-miR-7977, hsa-miR-8055, hsa-miR-8068, hsa-miR-8073, hsa-miR-924, hsa-miR-92a-2-5p, hsa-miR-92a-3p, hsa-miR-92b-3p, hsa-miR-93-5p, hsa-miR-939-5p, hsa-miR-940

microRNA set: vesicle fusion with Golgi apparatus (GO:0048280)
